Organism: Homo sapiens
Source: miEAA, miRTarBase mature

microRNAs (23):
hsa-miR-548bb-3p, hsa-miR-548ah-3p, hsa-miR-335-5p, hsa-miR-548aj-3p, hsa-miR-3133, hsa-miR-548am-3p, hsa-miR-6126, hsa-miR-4511, hsa-miR-548x-3p, hsa-miR-6864-5p, hsa-miR-4493, hsa-miR-548ae-3p, hsa-miR-4635, hsa-miR-548z, hsa-miR-5582-3p, hsa-miR-548aq-3p, hsa-miR-548h-3p, hsa-miR-26a-5p, hsa-miR-548j-3p, hsa-miR-92a-3p, hsa-miR-548ac, hsa-miR-548d-3p, hsa-miR-605-3p

microRNA set: TMCC3
